Organism: Escherichia coli K-12
Source: Gene Ontology annotations
Aspect: biological process
Evidence codes: IDA direct assay; IEA electronic annotation; IGI genetic interaction

Genes annotated directly (1):
- slmA (nucleoid occlusion factor SlmA): acts upstream of or within, IGI with EcoliWiki:minB PMID:15916962; IDA PMID:21321206 | involved in, IEA

GO term: negative regulation of division septum assembly
Any process that decreases the frequency, rate or extent of division septum formation. division septum formation is he assembly and arrangement of a septum that spans the plasma membrane interface between progeny cells following cytokinesis.
Identifier: GO:0010974
Synonyms: negative regulation of division septum formation
Parent terms: is a regulation of division septum assembly; is a negative regulation of cell septum assembly
Regulates: negatively regulates division septum assembly
